GO term: meiotic gene conversion
Species: Bos taurus
Database: Gene Ontology annotations
Description: The cell cycle process in which genetic information is transferred from one helix to another. It often occurs in association with general genetic recombination events, and is believed to be a straightforward consequence of the mechanisms of general recombination and DNA repair. For example, meiosis might yield three copies of the maternal version of an allele and only one copy of the paternal allele, indicating that one of the two copies of the paternal allele has been changed to a copy of the maternal allele.
Identifier: GO:0006311
Synonyms: gene conversion without reciprocal crossover
Parent terms: is a gene conversion; is a meiosis I cell cycle process
Aspect: biological process
Evidence codes: IEA electronic annotation

Genes annotated directly (1):
- TEX11 (testis expressed 11): involved in, IEA
